# NRBP2

Organism: Homo sapiens
Source: miEAA, NPInter mature

microRNAs (46):
hsa-miR-10b-3p hsa-miR-190a-5p hsa-miR-519c-3p hsa-miR-3129-5p hsa-miR-208a-3p hsa-miR-199b-3p hsa-miR-9-3p hsa-miR-1265 hsa-miR-4320 hsa-miR-195-3p hsa-miR-1226-3p hsa-miR-1324 hsa-miR-1291 hsa-miR-222-3p hsa-miR-3121-3p hsa-miR-513b-5p hsa-miR-665 hsa-miR-30d-3p hsa-miR-633 hsa-miR-30a-3p hsa-miR-199a-3p hsa-miR-216b-5p hsa-miR-3144-3p hsa-miR-431-3p hsa-miR-519a-3p
hsa-miR-519b-3p hsa-miR-190b-5p hsa-miR-4252 hsa-miR-1202 hsa-miR-590-3p hsa-miR-376a-5p hsa-miR-30e-3p hsa-miR-130a-3p hsa-miR-1207-3p hsa-miR-499a-3p hsa-miR-4272 hsa-miR-223-3p hsa-miR-3132 hsa-miR-3148 hsa-miR-1909-3p hsa-miR-1264 hsa-miR-421 hsa-miR-4251 hsa-miR-1184 hsa-miR-922 hsa-miR-181a-2-3p
